Organism: Homo sapiens
Source: Harmonizome dataset GAD Gene-Disease Associations
Set type: disease
Association: gene-disease associations curated from genetic association studies
Measurement: genetic association by data aggregation from genome-wide association and other genetic association studies

Genes (10):
ADRA1B KCNH2 ABCB1 ADRA1D DRD2 KCNQ1 ADRA1A KCNE2 KCNE1 CYP2D6

Gene list: gastroparesis
